Organism: Homo sapiens
Source: Rat Genome Database disease ontology annotations
Evidence codes: IAGP association of genotype and phenotype

Genes annotated directly (3):
- CNKSR1 (connector enhancer of kinase suppressor of Ras 1): IAGP from ClinVar PMID:25741868
- PDZD7 (PDZ domain containing 7): IAGP from ClinVar PMID:20440071; IAGP from ClinVar PMID:24033266; IAGP from ClinVar PMID:25741868
- ADGRV1 (adhesion G protein-coupled receptor V1): IAGP from ClinVar; IAGP from ClinVar PMID:14740321; IAGP from ClinVar PMID:16199547; 8 more

Disease: Usher Syndrome Type 2B
Identifier: DOID:9001128
Synonyms: Usher Syndrome Type IIB
Parent terms: is a Usher syndrome type 2
